Disease: nonsyndromic congenital nail disorder 3
Species: Saccharomyces cerevisiae S288C
Database: Alliance of Genome Resources disease annotations
Description: A nonsyndromic congenital nail disorder that is characterized by white discoloration of the nails.
Identifier: DOID:0080081
Synonyms: LEUKONYCHIA TOTALIS AND/OR PARTIALIS; NDNC3; PLCD1-RELATED CONDITION
Parent terms: is a autosomal dominant disease; is a autosomal recessive disease; is a nonsyndromic congenital nail disorder; is a Leukonychia Totalis
Evidence codes: IEA electronic annotation

Associated genes (1):
- PLC1 (phosphatidylinositol phospholipase C): implicated via orthology, IEA based on PLCD1 (Hsa)
